Organism: Mus musculus
Source: MSigDB 2026.2.Mm, GO biological process

Members (33):
Abcc5, Ap2a1, B3galt6, B3gat1, B3gat3, B4galt7, Ccnd3, Cltc, Egf, Ext1, Ext2, Has1, Has2, Has3, Hexa, Hs3st1, Hs3st2, Hs3st3a1, Hs3st3b1, Il1b, Ndst2, Nfkb1, Pdgfb, Pdgfrb, Ptger4,
Pxylp1, Smpd3, Tgds, Tgfb1, Ugdh, Uxs1, Xylt1, Xylt2

Gene list: GOBP_GLYCOSAMINOGLYCAN_BIOSYNTHETIC_PROCESS
glycosaminoglycan biosynthetic process
Exact source: GO:0006024
